Phenotype: Transverse terminal lower limb defect
Species: Homo sapiens
Database: Human Phenotype Ontology gene annotations
Description: A congenital anomaly that appears as an amputation at different levels of the leg, e.g. femur, foreleg, ankle or toe. The limb is missing the terminal (distal) segment(s), with preservation of all the segment(s) proximal to the missing segment.
Identifier: HP:6000946
Parent terms: is a Transverse terminal limb defect
Child terms with annotated genes: Amelia involving the lower limbs (1)

Genes with this phenotype in their diseases (1):
- ARHGAP31 (Rho GTPase activating protein 31): Adams-Oliver syndrome 1 (OMIM:100300)

Further genes annotated to more specific terms (1):
CDH11
